# ZNF398 (zinc finger protein 398)

Organism: Homo sapiens
Source: ChEA3 tissue library, innate immunity
Content: genes co-expressed with the factor in samples of this tissue

Co-expressed genes (300):
ZHX1-C8orf76, PDCD2L, TTI1, TMA16, POLM, ZNF708, SIGLEC17P, NPAT, CLYBL, RNASEL, TNNI2, RNF121, PNPLA3, SNHG33, FAM174C, BOLA2B, NOP16, BSG, ANKRD39, C2orf69, EMC1, COMMD2, PMS1, RP11-1021N1.1, ZNF343,
ING2, SUGT1P3, TSLIG2, CSTF1, URI1, CRCP, FKBP7, STX16, NAPEPLD, RCE1, HTR7P1, PARP16, THAP7, LIN54, SMIM7, TATDN1, AC104532.2, RPP14, CWC15, GOPC, SH3RF2, ATG4C, ZNF420, ALDH1B1, UBXN8,
ABCC11, SHLD3, UQCR10, ZBTB49, ERG28, AC069368.3, TOR1A, SMUG1, ALDH4A1, THAP4, HEATR3, CFAP68, MED31, SRD5A3, MRS2, ERCC3, CCDC7, STRA13, MTBP, PMS2P4, PSMG2, RP11-613M10.9, VPS33B, CRLF3, DCAF16,
EPM2A, ISCU, ZNF43, SDR39U1, PCBD1, XXBAC-BPG181M17.5, NTNG1, PCYOX1, INHCAP, HCCS, VAMP3, HIBCH, MESD, NAXE, PPP1CA, EMC7, INTS15, ZNF35, C9orf85, EGLN1P1, SLC39A9, CCDC25, LRRC47, RARS1, MED8,
IDNK, PREB, ALG1, UTP3, HCG4P5, NCBP2AS2, SCAMP3, ADK, SNAPC5, UBA3, PPP2R1B, LPCAT4, PIK3R4, CRIPT, STBD1, FDX1, NUDT8, TMEM14B, FDX2, GTF2H1, MAP10, MOK, LACTB2, ANGEL1, CTA-276O3.4,
QPCT, PSMD7, CTDSPL2, CCDC34, GLYCTK, DEPDC7, RSPH3, HSPA14, PFDN2, PPARGC1B, AC027612.6, NSUN4, FAF2, POLR2H, CNNM3, HMGN2P4, MIPEPP3, TSNARE1, LRRC37A5P, ANKZF1, C11orf58, IVNS1ABP, CEP43, RAB8A, CDIP1,
UTP15, RP11-554D14.2, ZNF713, IER3IP1, ZDHHC21, CLOCK, TMED4, RAC2, ARL16, DCTPP1, AC000367.1, FKBP1C, ZNF174, HNRNPK, ARV1, SUMF2, GPR143, WDFY1, CYP2R1, LRPAP1, DIS3, GOT2, TDP1, GSTT1, SETD9,
GOLGA8EP, NTAQ1, HGH1, ANKMY1, PIP5KL1, BAG2, ARCN1, MRPL9, LSM2, ELP3, MCTS2, IMP3, DUSP28, RRAS, RP11-333E13.2, ECHS1, PIP4P2, GOLGA8DP, DEMA1, SPATA20, PLIN4, BTBD18, AAMP, SRPRA, TSPAN12,
USP38, ZNF737, R3HCC1L, ABHD14A-ACY1, GAPDHP61, TIMM10B, C15orf61, AMDHD1, TOX4P1, SIGLEC11, DPCD, MTMR12, AC018755.18, MARK2, RP11-605F14.2, TCEA1, TET2, TMBIM6, ANOS2P, ANAPC1, PIK3R1, OPA1, MBIP, POLR1E, ABCC6P1,
BAP1, RAB14, SLC35B1, TOMM6, ZNF107, RP11-599B13.6, ZNF767P, CTSV, OGFOD2, AP1S1, RP11-43F13.1, MRGPRF, RP11-16L9.1, CTD-3092A11.1, SLC35E4, DRG2, LSM4, TMEM143, TRPM7, DHX37, PRSS21, RFWD3, PRMT7, MCAM, CCDC107,
TBCE, RP11-196I18.2, FGFR3P1, TP53TG3GP, HSD17B1, TMSB4XP4, AC002429.4, OR5BM1P, RP11-134C1.1, PRAMEF11, KRT18P53, CTD-2008P7.7, RP11-703P11.1, C1orf146, RP11-737G21.1, PIGQP1, HNRNPDLP1, RP11-1008M1.1, RP11-641A6.8, MED29, DEFA7P, RP11-483E23.10, TUBB1P2, RP5-1051D14.2, RP11-448N11.3,
LCE4A, DZANK1, IGLVIV-53, TGIF2LX, CYP4A44P, TOMM22P6, RP11-218D6.3, AP000350.8, IGLVI-42, RP11-429G17.2, RP11-5C23.4, RP13-60P5.2, COX6CP5, DEFB106A, RP11-179G8.1, RBM22P7, RP11-225B17.1, RP11-617O8.1, AC000111.5, RP11-417P24.1, RP11-776K3.1, AC009969.1, PHKG1P4, RP1-225L15.1, KRTAP19-6
